Disease: Colonic Neoplasms
Species: Homo sapiens
Database: DisGeNET, curated associations
UMLS: C0009375
Class: Neoplastic Process

Associated genes (152):
- APC: score 0.60; CTD; 7 papers
- PTGS2: score 0.60; CTD; 3 papers
- BCL2: score 0.56; CTD; 3 papers
- MMP9 (matrix metallopeptidase 9): score 0.54; CTD; 1 papers
- MYC: score 0.53; CTD; 4 papers
- DNMT1: score 0.52; CTD; 1 papers
- TP53: score 0.50; CTD; 3 papers
- CDKN1A: score 0.40; CTD; 1 papers
- CTNNB1: score 0.40; CTD; 9 papers
- EGFR: score 0.40; CTD; 2 papers
- KRAS (KRas proto-oncogene, GTPase): score 0.40; CTD; 6 papers
- MLH1: score 0.40; CTD; 1 papers
- PPARG (peroxisome proliferator activated receptor gamma): score 0.40; CTD; 1 papers
- VEGFA: score 0.40; CTD; 1 papers
- BAX: score 0.37; CTD; 1 papers
- MTHFR: score 0.37; CTD; 1 papers
- CDX2: score 0.36; CTD; 1 papers
- STAT3: score 0.36; CTD; 1 papers
- TYMS: score 0.36; CTD; 6 papers
- ERBB2: score 0.35; CTD; 1 papers
- SRC: score 0.35; CTD; 1 papers
- LGR5: score 0.35; CTD; 1 papers
- TNFSF10: score 0.35; CTD; 1 papers
- PROM1: score 0.35; CTD; 1 papers
- BIRC5: score 0.34; CTD; 2 papers
- GAST: score 0.34; CTD; 1 papers
- ALOX5: score 0.33; CTD; 3 papers
- MMP7: score 0.33; CTD; 1 papers
- NFKB1: score 0.33; CTD; 2 papers
- POLB: score 0.33; CTD; 1 papers
- TCF7L2: score 0.33; CTD; 1 papers
- TNF: score 0.33; CTD; 2 papers
- AXIN2: score 0.33; CTD; 1 papers
- LEF1: score 0.33; CTD; 1 papers
- XAF1: score 0.33; CTD; 2 papers
- SLC5A8: score 0.33; CTD; 2 papers
- CCND1 (cyclin D1): score 0.32; CTD; 4 papers
- DPYD: score 0.32; CTD; 1 papers
- IGF2: score 0.32; CTD; 1 papers
- LEP: score 0.32; CTD; 1 papers
- MUTYH: score 0.32; CTD; 1 papers
- RELA: score 0.32; CTD; 1 papers
- TGFBR2: score 0.32; CTD; 1 papers
- BECN1: score 0.32; CTD; 1 papers
- TNFRSF10A: score 0.32; CTD; 1 papers
- PTP4A3: score 0.32; CTD; 1 papers
- CBR1 (carbonyl reductase 1): score 0.31; CTD; 1 papers
- CP: score 0.31; CTD; 1 papers
- CYP26A1: score 0.31; CTD; 1 papers
- FBP1: score 0.31; CTD; 1 papers
- MTOR: score 0.31; CTD; 1 papers
- HSPB1: score 0.31; CTD; 1 papers
- ICAM1: score 0.31; CTD; 2 papers
- IFNG: score 0.31; CTD; 1 papers
- IL1B: score 0.31; CTD; 3 papers
- CXCL10: score 0.31; CTD; 1 papers
- JUN: score 0.31; CTD; 2 papers
- MCM2 (minichromosome maintenance complex component 2): score 0.31; CTD; 1 papers
- NOS2: score 0.31; CTD; 2 papers
- ODC1 (ornithine decarboxylase 1): score 0.31; CTD; 1 papers
- SERPINB5: score 0.31; CTD; 1 papers
- SLC16A1: score 0.31; CTD; 1 papers
- SOD2: score 0.31; CTD; 1 papers
- SPARC: score 0.31; CTD; 1 papers
- TAGLN: score 0.31; CTD; 1 papers
- RECK: score 0.31; CTD; 1 papers
- IL32: score 0.31; CTD; 1 papers
- NOX1: score 0.31; CTD; 1 papers
- A2M: score 0.30; CTD; 1 papers
- ACTA2: score 0.30; CTD; 1 papers
- ACTG2: score 0.30; CTD; 1 papers
- PARP4: score 0.30; CTD; 1 papers
- ALDH1B1: score 0.30; CTD; 1 papers
- ALOX12B: score 0.30; CTD; 1 papers
- ASCL2: score 0.30; CTD; 1 papers
- ATP7A: score 0.30; CTD; 1 papers
- BAK1: score 0.30; CTD; 1 papers
- CACNA2D1 (calcium voltage-gated channel auxiliary subunit alpha2delta 1): score 0.30; CTD; 1 papers
- CCND2: score 0.30; CTD; 1 papers
- CCNH: score 0.30; CTD; 1 papers
- CKM: score 0.30; CTD; 1 papers
- CRYAB: score 0.30; CTD; 1 papers
- DEFA5: score 0.30; CTD; 1 papers
- DMBT1: score 0.30; CTD; 1 papers
- TYMP: score 0.30; CTD; 1 papers
- MECOM: score 0.30; CTD; 1 papers
- F5: score 0.30; CTD; 1 papers
- FOLR1: score 0.30; CTD; 2 papers
- FZD2: score 0.30; CTD; 1 papers
- GAP43: score 0.30; CTD; 1 papers
- GCG: score 0.30; CTD; 1 papers
- GRIK2: score 0.30; CTD; 1 papers
- GSTM5 (glutathione S-transferase mu 5): score 0.30; CTD; 1 papers
- GUCY1A1 (guanylate cyclase 1 soluble subunit alpha 1): score 0.30; CTD; 1 papers
- HMGCS2: score 0.30; CTD; 2 papers
- HES1: score 0.30; CTD; 1 papers
- HSPA2: score 0.30; CTD; 1 papers
- ID3: score 0.30; CTD; 1 papers
- IGFBP1: score 0.30; CTD; 1 papers
- IL1RN (interleukin 1 receptor antagonist): score 0.30; CTD; 1 papers
- TNFRSF9: score 0.30; CTD; 1 papers
- ITGA7 (integrin subunit alpha 7): score 0.30; CTD; 1 papers
- ITIH4: score 0.30; CTD; 1 papers
- KCNH2: score 0.30; CTD; 1 papers
- LPL: score 0.30; CTD; 1 papers
- LTF: score 0.30; CTD; 1 papers
- MAOB: score 0.30; CTD; 1 papers
- MEP1A: score 0.30; CTD; 1 papers
- MKI67: score 0.30; CTD; 1 papers
- MMP12: score 0.30; CTD; 1 papers
- NOTCH1: score 0.30; CTD; 1 papers
- YBX1: score 0.30; CTD; 1 papers
- OXT: score 0.30; CTD; 1 papers
- PRKN (parkin RBR E3 ubiquitin protein ligase): score 0.30; CTD; 1 papers
- PCNA: score 0.30; CTD; 2 papers
- PCP4: score 0.30; CTD; 1 papers
- MAP2K6: score 0.30; CTD; 1 papers
- RFC1: score 0.30; CTD; 1 papers
- S100A4: score 0.30; CTD; 1 papers
- S100A9: score 0.30; CTD; 1 papers
- CCL20: score 0.30; CTD; 1 papers
- SLC2A1: score 0.30; CTD; 1 papers
- SLC19A1: score 0.30; CTD; 1 papers
- SLC22A1: score 0.30; CTD; 1 papers
- SULT1A1: score 0.30; CTD; 1 papers
- TCF19: score 0.30; CTD; 1 papers
- TP53BP1: score 0.30; CTD; 1 papers
- TPM3 (tropomyosin 3): score 0.30; CTD; 1 papers
- UMPS: score 0.30; CTD; 1 papers
- WT1: score 0.30; CTD; 1 papers
- BAP1: score 0.30; CTD; 1 papers
- EOMES: score 0.30; CTD; 1 papers
- EIF3I: score 0.30; CTD; 1 papers
- KDM5B: score 0.30; CTD; 1 papers
- KDM1A: score 0.30; CTD; 1 papers
- RCOR1: score 0.30; CTD; 1 papers
- PLCB1: score 0.30; CTD; 1 papers
- BRD4: score 0.30; CTD; 1 papers
- SLCO1B3: score 0.30; CTD; 2 papers
- SERTAD1: score 0.30; CTD; 1 papers
- SH3KBP1: score 0.30; CTD; 1 papers
- NOX4: score 0.30; CTD; 1 papers
- RHOJ: score 0.30; CTD; 1 papers
- NDRG2: score 0.30; CTD; 1 papers
- TRMT11: score 0.30; CTD; 1 papers
- RNF34 (ring finger protein 34): score 0.30; CTD; 1 papers
- MACIR: score 0.30; CTD; 1 papers
- LRG1: score 0.30; CTD; 1 papers
- MIR223: score 0.30; CTD; 1 papers
- MIR98: score 0.30; CTD; 1 papers
- PRR5-ARHGAP8: score 0.30; CTD; 1 papers
- CCAT1: score 0.30; CTD; 1 papers
